Phenotype: abnormal seminal vesicle fluid composition
Species: Mus musculus
Database: Mouse Genome Informatics, Mammalian Phenotype annotations of single-gene genotypes
Description: any alteration in the expected chemical makeup or appearance of the whitish yellow alkaline fluid secreted by the seminal vesicles that constitutes 60-70 percent of the ejaculate in humans; the secretory product of the columnar epithelial cell, which may be seen in the lumen of seminal vesicles, is strongly acidophilic; it contains large amounts of fructose (used by spermatozoa as an energy source for motility) in addition to water, K+ ions, phosphorylcholine, prostaglandins, flavins, citrate, ascorbic acid, and several amino acids and enzymes; seminal vesicle fluid is responsible for coagulation of the ejaculate, can alter sperm motility and capacitation, and acts as an immunosuppressant in the female reproductive tract
Identifier: MP:0013903
Parent terms: is a abnormal seminal vesicle morphology

Genes whose perturbation gives this phenotype (2):
- Bhlha15 (basic helix-loop-helix family, member a15): Bhlha15<tm1Skz>/Bhlha15<tm1Skz> PMID:17901072
- Serpine2 (serine (or cysteine) peptidase inhibitor, clade E, member 2): Serpine2<tm1Dmn>/Serpine2<tm1Dmn> PMID:11248026
